Organism: Mus musculus
Source: Gene Ontology annotations
Aspect: molecular function
Evidence codes: IBA biological aspect of ancestor; IEA electronic annotation; ISO sequence orthology; ISS sequence or structural similarity

Genes annotated directly (1):
- Hif1an (hypoxia-inducible factor 1, alpha subunit inhibitor): enables, IEA; ISS; IBA; ISO

GO term: [protein]-asparagine 3-dioxygenase activity
Catalysis of the reaction: peptidyl L-asparagine + 2-oxoglutarate + O2 = peptidyl 3-hydroxy-L-asparagine + succinate + CO2.
Identifier: GO:0036140
Synonyms: peptidyl-asparagine 3-dioxygenase activity
Parent terms: is a 2-oxoglutarate-dependent dioxygenase activity; is a catalytic activity, acting on a protein
